Gene list: skin pit
Species: Homo sapiens
Database: Harmonizome dataset HPO Gene-Disease Associations
Description: A small, skin-lined tract that leads from the surface to deep within the tissues. (Human Phenotype Ontology, HP_0100276)
Link: http://compbio.charite.de/hpoweb/showterm?id=HP:0100276
Set type: phenotype
Association: gene-phenotype associations by mapping disease genes to disease phenotypes
Measurement: association by data aggregation

Genes (27):
ATP2A2, B3GLCT, EIF2AK3, EYA1, GATA4, GATA6, GDF1, GPC3, GRHL3, GSC, IRF6, JAG1, KCNJ2, KDM6A, KMT2D, NKX2-5, OFD1, PAX1, PTCH1, PTCH2, RAB23, SALL1, SIX1, SUFU, TBX1,
TFAP2A, ZFPM2
